Factor: U2AF2 (U2 small nuclear RNA auxiliary factor 2)
Species: Homo sapiens
Database: ChIP-Atlas target genes
Method: ChIP-seq peaks within 1 kb of the transcription start site, averaged over public experiments; at most 1,000 genes are listed

Genes ranked by mean peak score (1000):
SDCBP2, GPR137, BAD, MTRNR2L8, ITPRIP, DAGLA, SLC39A10, TTC23L, NUDT3, STK11IP, STRBP, FOXJ1, ALDH18A1, QRICH1, LDHD, SEPTIN7, RALB, DICER1, ZNF497, PRMT5, EPC2, MTRNR2L2, MSMO1, MTIF2, PACRGL,
THTPA, CEP112, DNAH7, NEK10, ARL6, POLL, DPCD, C16orf46, OASL, CHCHD3, DYNC2LI1, PKIG, CFAP36, MZF1, EFHC1, WDR54, C2orf81, BBS1, RUNDC1, PTGES3L-AARSD1, PTGES3L, DAD1, NRSN2, IPO4, TSNAXIP1,
RANBP10, CSTPP1, KLHL18, KIF9, DNAAF3, UBXN6, DMWD, ZBBX, OVCA2, LZTFL1, LENG1, DNAAF11, MYG1, TRIT1, CDK4, HNRNPA2B1, CBX3, MORN2, DHX57, AHI1, NQO1, HSPH1, WDR35, KRT8, WDTC1,
PTPN1, PRKAR1A, TMEM9, E4F1, CLTC, DYRK1A, ITSN1, CRYZL1, TMEM234, EIF3I, CA11, EBNA1BP2, CFAP57, ABAT, TMX4, ANGEL1, TCTN2, RAB11FIP2, ABI2, HMGCR, SIPA1L1, SEMA4B, EFCAB12, RSPH1, TMEM91,
B9D2, PRR29, CHLSN, DYNC2H1, MTRNR2L9, TSC1, GFI1B, RPGRIP1L, FTO, RFC2, IQCH, AAGAB, TNPO1, UBE2O, AANAT, GHDC, PIN1, CXXC1, ZSWIM1, SPNS1, FAM204A, CFAP54, PAK4, CNOT8, TRAPPC2L,
GALNS, USP54, DUSP3, CALM2, AZIN2, YJU2B, MTF2, OTUB1, EIF4G2, CCNI, TBCEL-TECTA, TBCEL, SLC25A25, NAIF1, PPP1R21, ARFGAP1, DCP1B, SAXO2, EFL1, CFAP20, ADISSP, HMGN2, MICOS13, HSD11B1L, ZNF76,
DYNLL1, TRIP12, FBXO36, C7orf57, TMEM231, CNNM4, MARCHF8, CCDC34, SPATA4, PREPL, CAMKMT, SF3B5, PDE4A, CTU1, RSPH14, AAR2, CFAP298-TCP10L, CFAP298, RPS7, MRPL44, TXNDC17, KIAA0753, YWHAQ, LMAN2L, RHPN1,
SIK3, PMVK, TMEM242, CTNNB1, TOB2, MED23, STXBP4, COX11, PPAN-P2RY11, PPAN, TUBE1, FAM229B, SREK1, THAP10, LRRC49, ETFRF1, DNAI7, STX16, NEURL2, CTSA, DUSP6, TMEM186, SPAG16, PMM2, AJUBA,
CEP162, NPAS4, ANO3, YIPF3, POLR1C, CCDC57, RTF2, SYT5, CIMAP3, TOR3A, PGD, PUM1, TAF6, SMG7, KATNIP, GTF3C1, CNPY4, ZKSCAN2, FANK1, MBD4, IFT122, WDPCP, MDH1, KMT5B, HEXA,
GPN1, CCDC121, XRN2, NME9, SNRPB, TRUB2, KPNB1, FAM120B, COQ4, TASP1, PIK3R3, SNRPB2, CIMAP1C, SPATA7, NUMA1, LRTOMT, ILF3, SLC3A2, SGTA, EIF2B2, RBL1, MITD1, YKT6, PCGF2, LDAH,
H1-2, CFAP263, METTL9, H4C11, AP3S2, CXADR, ELP1, ABITRAM, SRSF6, ZNF446, SCNN1G, WFDC3, REEP6, PCSK4, PAFAH2, DNTTIP1, ARL13B, OSCP1, PPP2R1A, XYLB, RND2, BTBD3, PCSK1N, HSP90B1, STX18,
USP30, SLC25A27, CYP39A1, FBXL13, ARMC10, ZFP37, SNRPF, FAM227B, DTWD1, ZNF615, H4C12, FRA10AC1, CFAP53, ZNF324B, MNS1, RPL5, DDX17, SLC35A5, ATG3, HSDL1, DNAAF1, POLRMT, ERICH6, CCNG2, NR2F2,
MPC2, DCAF6, RUFY1, LRRC56, VTA1, NMBR, ZC3H6, TIGD4, NDUFA9, ARFIP1, AKAP3, STOML2, MFSD1, KMT2D, AGTRAP, NPHP1, SF3A1, CCDC157, PSMC3IP, ITPK1, HPS5, GTF2H1, KNOP1, TM9SF4, ARFGEF2,
MICOS10-NBL1, MICOS10, TMF1, KANSL3, IPO8, NDUFAF5, ESF1, RPTOR, PICK1, YWHAZ, POFUT2, NCOA5, CCDC30, APOLD1, CCDC88A, SSBP1, LRGUK, ERF, KDM5A, CCDC77, E2F6, TNPO2, AP1G2, GLRX5, DDX5,
STPG1, POLI, PES1, NIPAL3, LRP6, ARHGEF12, UBC, PRORP, PPP2R3C, WASHC2A, FZR1, BOK, USP31, SPICE1, PALB2, DENND2B, DCTN5, IFT70A, NUF2, RAB7A, PSMF1, ATXN2L, MRPS31, IRF9, ARL6IP1,
MAFA, DHRS4, TINF2, NEK2, OXA1L, ZKSCAN8, DCAF12, YTHDC1, CACUL1, BMS1, MRPS15, UBE4B, RPL12, LRSAM1, INTU, LARP1, DDX18, SLC35H1, DDX1, DMAP1, PSMD14, CLN3, SLC25A21, MFF, PHC1,
ZBTB45, RALGAPA1, KAT5, SCAND1, SYS1, SLC38A7, INTS12, ICA1L, GSTCD, CUTA, DYNLT2, ERMARD, ZNF432, SUPT7L, SLC4A1AP, PTPN13, KNSTRN, ID1, MIER1, DNAI4, ZCCHC4, TP53BP1, RMND1, DCPH1, ZNF324,
CHCHD5, PTRHD1, CENPO, STAT3, SPG21, MRPS18C, HELQ, TSN, CIMIP5, ZNF219, UBAP2L, LTAP1, ENDOV, OSGEP, NME1-NME2, NME1, LONP2, APEX1, ABCC11, RAD50, P2RX6, MAGI1, TSLIG2, FAM110A, WDR93,
POLR1B, PEX11A, UVRAG, KLHL12, DHDDS, THUMPD1, RUVBL1, RFC5, CLTA, RPL30, KDM3A, WDR11, SLX4IP, PIGK, HSP90AB1, THAP6, ZBTB4, POLR2A, MRPL53, XKR7, ZNF512, USP49, POLR1F, NUCB2, ELMOD2,
C1orf159, AP1S1, PCOTH, MIPEP, HUS1, GABPB1, TOP3B, TBC1D32, MPV17, RPS6, NDUFS7, SEC23B, PMS1, PEMT, ORMDL1, SLC7A6OS, PRMT7, IFT70B, TOR2A, TCP11L1, GAS1, TATDN3, RWDD2B, NSL1, ATP6V0D1,
HDAC4, NR1H3, DAXX, ACP2, SRSF7, SCNM1, LYSMD1, PDCD2, MAGEF1, FUS, VAC14, TRPC4AP, RFX1, MICU2, ZNF143, INO80C, TUFM, SH2B1, CFAP69, VPS11, MRPL45, MTX2, CCNL1, TMEM101, ALKBH3,
CPPED1, ENTPD5, BBOF1, RBM19, H4C15, H4C14, ABCC6, SF3B6, LARS2, FAM228B, EFTUD2, DNAAF19, TRIP4, SLC30A6, TRMO, SGO1, BCAR3, ZNF599, RBM28, MEMO1, TEKT1, PRR3, PCBP2, GNL1, DTD2,
NUBP1, NABP1, IQCC, GTF3C3, SLC25A14, CCT7, HEATR5A, VPS33A, MMADHC, MOCS3, DPM1, POGLUT3, PFN2, H1-4, TOMM34, SERTAD3, RNF40, CFAP119, PPP4R3B, MAN1B1, INTS2, AP1G1, TRIM36, L3HYPDH, JKAMP,
GTF2IRD2, PSME3, SPATA6, ZNF827, SCCPDH, ITGAV, ARRDC3, MDP1, SF3B1, SDHC, ACBD6, ZNF84, SERPINI1, RPS12, PDCD10, SLC60A2, INTS8, TMEM230, CHD4, TFPT, PRPF31, IDH3B, HMG20B, COIL, TERF2,
TBC1D19, CLPB, SF3A3, CSNK1G2, ITGB3BP, FOXO6, EFCAB7, CEP41, STK4, RTEL1, PABPN1, M6PR, KLRG1, ING2, MTHFR, MARK3, CLCN6, MNAT1, KLRB1, IFT22, TDP2, EIF4A2, ACOT13, SLX1B, SLX1A,
RAB10, FOXJ3, BOLA2B, BOLA2, WASHC2C, IFT56, GSK3B, CALR3, C19orf44, SSBP2, FAM53C, CDC25C, ARL2BP, TECPR2, CINP, RPS3A, RCOR3, FOXN2, PDK2, ZNF335, RNF139, SPG11, RNF5, LTV1, AGPAT1,
FAM133B, ZNF584, ZDHHC1, XPO7, TTF1, TOX4, RAB2B, PDE11A, NDUFS3, KBTBD4, EXOSC6, ENTPD6, SPATA13, METTL15, KIF18A, CHD8, HDDC2, CUL5, WDR73, DRG2, COPS7B, CALM1, QPRT, MTREX, KIFBP,
DHX29, ZNF484, ZNF215, RRP15, SCFD1, DGCR8, C20orf96, ZSCAN12, PPM1D, HBP1, ZNF292, ZMPSTE24, WWP2, NTAN1, ATG16L1, UCKL1, KMT5C, STK32C, RPL26L1, LRRC27, H4C3, UBE2Q1, NOL8, LOC110384692, CENPP,
C4B_2, C4B, C4A, UQCC6, ATP6V1G1, ANKRD42, UBE2D3, RHBDD2, NUP85, ZNF585A, ZNF396, LOC101928764, FRG1, DOHH, C17orf75, SDE2, CHN1, TNIP2, SPEF2, ZNF337, PLEKHM3, ODF2, MARCHF4, DUS2, DDX28,
ZC3H3, RRAGC, NSA2, NEU4, GLO1, GFM2, SYVN1, CFAP221, CCDC13, AARS2, ZBED8, YWHAE, PRKN, PACRG, MLF1, GEMIN8, CYTH2, XPNPEP3, TFIP11, ST13, SFXN2, MOK, IST1, ARL3, AMPD2,
TDG, SPATA2, NOTCH2NLC, MAP3K14, TSLIG3B, BCL2L2-PABPN1, BCL2L2, ATP6V1H, ATP13A1, TEFM, MOB4, ITFG2, ADAT1, ZNF609, OPA1, COMMD9, ATP2B4, TRAPPC6B, PSMD3, H3-3B, IMP4, HIGD2B, CDK5RAP1, VMA22, BBS4,
TADA1, H3C2, GTF2H2C_2, GTF2H2, CCNB1, AJM1, ZIM2, SMARCD2, PEG3, MAD2L1BP, KEAP1, IQSEC3, GTF2H4, DCAF10, CATSPERG, ZNF148, SRSF1, SLMAP, MAPRE3, LRRC73, LOC112694756, ELP3, ZNF350, UTP11, PPM1H,
SDC2, RPL7A, PET117, NEU1, MED22, MED15, KAT14, GABARAP, AP5Z1, ZBTB7B, UFL1, SGF29, PDCD6IP, MARCHF7, LUC7L3, LOC390877, GTF2F1, EPM2A, DYNC2I2, QTRT2, LAMP1, CCDC191, ALKBH2, ZNF649, USP32,
TSEN2, RANBP2, MCOLN1, KIF14, ZNF253, YAP1, SUPT16H, RWDD1, HNRNPD, CDIP1, WDR70, PCNX4, NOL7, FAM161B, COQ6, COPB2, DNAAF8, ANKS3, SCAF11, RNF141, PABPC4, GMNN, ZMYND12, XRRA1, TTLL1,
SPCS2, RETSAT, PTCD3, PPCS, POLR1A, MUL1, MRPL52, MRPL39, DISC1, CDKN1B, ZCCHC3, WASHC5, TEN1, NSMCE2, NDUFAB1, CYP20A1, ACOX1, TUBGCP3, TRDMT1, TMEM254, TBPL1, SIRPA, RPL23, RIN1, RABGGTA,
OGT, IMPA1, CIMIP6, ALG10B, ZNF165, SYN1, SRCAP, SENP1, REPIN1, RAB3GAP1, PFKM, MAPT, LOC730183, GTF2A2, RPL38, PTGER4, OLA1, NDUFAF1, LRRC59, HSPBAP1, H4C5, ZBTB40, DYNLT4, RPL27, KCTD9,
CDCA2, BTBD19, XRCC5, PINX1, MAZ, IMPDH2, HSDL2, FHIT, CLASP1, TRMT6, SPATA24, RPF2, POLR2J3, NAGK, NACA, MCM8, FUCA2, CDKN2A, APOA2, TXNL4B, DYNLRB2, DHX38, BBS9, ACAD9, ZSCAN26,
ZNF207, SNRNP70, SLC25A3, PPP1R11, PFDN4, PANK2, NME7, MRPS35, KIF22, KDM8, GPR107, GNA13, DUSP18, CDC14A, BLZF1, ZNF318, LYRM4, FBXO38, FARS2, CISD2, CAMLG, ANKRD46, ZFP91, SRSF3, RSPH3,
PLK1, NUDT15, GMCL1, GCFC2, DNAJC16, DNAJA2, ANKRD17, ACAP2, ZNF501, YME1L1, UBA52, STAT1, PLTP, PHACTR4, PCNA, OXSM, NRL, NGLY1, HEXIM2, FGFR4, EIF2D, DCP1A, CYP51A1, ARL2, KRABD5,
VPS53, TEX9, RPRD2, MRPS9, GINS1, EIF3B, DNAJC10, BNIP1, ZNF768, TANK, RPL37, NSUN3, NFYC, MTERF1, KCNB1, IFT52, DHFR2, MTRFR, C12orf57, ZNF391, WTAP, UEVLD, SOD2, RPL37A, INO80D
